Compounds and their targets, DGIdb
Organism: Homo sapiens

TOREFORANT: HRH4 (inhibitor; ChEMBL, GuideToPharmacology, TTD)
UR-63325: HRH4 (inhibitor; ChEMBL, TTD)
JNJ 7777120: HRH4 (inhibitor; DTC, GuideToPharmacology)
JNJ-10191584: HRH4 (inhibitor; GuideToPharmacology)
H4 ANTAGONIST 48: HRH4 (inhibitor; GuideToPharmacology)
SELIFORANT: HRH4 (inhibitor; GuideToPharmacology)
[3H]PYRILAMINE: HRH4 (inhibitor; GuideToPharmacology); HRH1 (inhibitor; GuideToPharmacology)
TORMENTIC ACID METHYL ESTER: HSD11B1 (DTC)
3-EPICOROSOLIC ACID METHYL ESTER: HSD11B1 (DTC)
BMS-770767: HSD11B1 (TTD)
HPP-851: HSD11B1 (TTD)
JTT-654: HSD11B1 (TTD)
BMS-816336: HSD11B1 (TTD)
BVT.2733: HSD11B1 (TTD)
BI-135585: HSD11B1 (TTD)
RG-4929: HSD11B1 (TTD)
BI-187004: HSD11B1 (inhibitor; ChEMBL)
MK-0736: HSD11B1 (inhibitor; ChEMBL)
BMS-823778: HSD11B1 (inhibitor; ChEMBL, GuideToPharmacology)
ABT-384: HSD11B1 (inhibitor; ChEMBL, GuideToPharmacology)
AZD-4017: HSD11B1 (inhibitor; ChEMBL, TTD); AGTR2 (DTC); CCKBR (DTC)
AZD4017: HSD11B1 (inhibitor; GuideToPharmacology)
AZD8329: HSD11B1 (inhibitor; GuideToPharmacology, TTD)
UE2343: HSD11B1 (inhibitor; GuideToPharmacology, TTD); CYP2C19 (inhibitor; GuideToPharmacology)
INCB13739: HSD11B1 (inhibitor; GuideToPharmacology, TTD, TdgClinicalTrial); SLC25A3 (TTD)
RG-7234: HSD11B2 (TTD)
SARAFLOXACIN HYDROCHLORIDE: HSD17B10 (DTC)
SALICYLURIC ACID: HSD17B10 (DTC)
2'-METHOXYFORMONETIN: HSD17B10 (DTC)
2-(METHYLSULFONAMIDO)BENZOIC ACID: HSD17B10 (DTC)
NSC-102030: HSD17B10 (DTC)
3,5-DIMETHOXYISONAPHTHOIC ACID: HSD17B10 (DTC)
CARBAZOLE: HSD17B10 (DTC)
LOMATIN: HSD17B10 (DTC)
SAVIRIN: HSD17B10 (DTC)
XANTHOPTERIN: HSD17B10 (DTC)
PADIMATE-O: HSD17B10 (DTC)
NSC-37173: HSD17B10 (DTC)
DIETHANOLAMINE: HSD17B10 (DTC)
CAS 902561-11-9: HSD17B10 (DTC)
